# DG(22:0/0:0/18:3n6)

Organism: Homo sapiens
Source: Harmonizome dataset HMDB Metabolites of Enzymes
Set type: metabolite
Association: protein-metabolite associations by manual literature curation
Measurement: association by literature curation

Genes (108):
PLCB4, PLCG1, MOGAT2, PNLIPRP2, PRKCE, RAF1, PRKCA, LIPG, SGMS2, DGKB, ARHGEF28, AKAP13, LIPF, DAGLA, DAGLB, UNC13B, PLPP1, AWAT2, DGKK, PRKCI, DGKE, DGKH, PITPNM1, PRKD1, DGAT1,
ARHGEF2, RASGRP4, PLCH1, AWAT1, TRPC3, PLCG2, RASGRP1, PLEKHM3, PLCD3, PLPP3, PLCB1, DGKD, PLPP2, KSR2, PLCZ1, PLCD1, CDS1, STAC3, GMIP, CDS2, PRKCZ, DGKG, DGAT2, RASSF1, PLCH2,
PCYT1A, SGMS1, DGAT2L6, ARAF, CDC42BPG, TRPC7, MYO9B, TRPC6, PNLIPRP3, UNC13C, PNPLA4, LIPC, DGKA, ROCK2, DGKQ, MOGAT3, UNC13A, PRKCG, CDC42BPA, PGS1, ARHGAP45, LIPE, PRKCD, CDC42BPB, PNPLA2,
TNS2, PNLIP, SLC27A1, PNLIPRP1, DEF8, PRKCB, CEL, PRKD2, CHPT1, PRKCH, PLCB2, PLCD4, VAV3, PRKD3, DGKI, ARHGAP29, ROCK1, PLCE1, PLCB3, CDIPT, RASGRP2, PLEKHM1, PRKCQ, LPL, RAPGEF2,
BRAF, CIT, MOGAT1, PNPLA3, GAL3ST1, AGK, VAV2, KSR1

Link: http://www.hmdb.ca/metabolites/HMDB56098
